# Theileriasis

Organism: Homo sapiens
Source: Harmonizome dataset DISEASES Text-mining Gene-Disease Association Evidence Scores 2025
Set type: disease
Association: gene-disease associations from automated text-mining of biomedical literature
Measurement: association by text-mining

A parasitic protozoa infectious disease that involves infection of humans and cattle caused by a genus of parasitic protozoa Theileria, which is transmitted by ixodid ticks. (Human Disease Ontology, DOID_3733)

Genes (112):
- SPAG1 (sperm associated antigen 1)
- ERV3-1 (endogenous retrovirus group 3 member 1, envelope)
- ERVFRD-1 (endogenous retrovirus group FRD member 1, envelope)
- NKTR (natural killer cell triggering receptor)
- ERVW-1 (endogenous retrovirus group W member 1, envelope)
- CLASP1 (cytoplasmic linker associated protein 1)
- RPS8 (ribosomal protein S8)
- HSPD1 (heat shock protein family D (Hsp60) member 1)
- HEATR9 (HEAT repeat containing 9)
- TBL3 (transducin beta like 3)
- SERGEF (secretion regulating guanine nucleotide exchange factor)
- TLR10 (toll like receptor 10)
- MAPRE1 (microtubule associated protein RP/EB family member 1)
- ABR (ABR activator of RhoGEF and GTPase)
- ALB (albumin)
- TBP (TATA-box binding protein)
- RAP1A (RAP1A, member of RAS oncogene family)
- TGFB2 (transforming growth factor beta 2)
- JUN (Jun proto-oncogene, AP-1 transcription factor subunit)
- CCDC14 (coiled-coil domain containing 14)
- APBB3 (amyloid beta precursor protein binding family B member 3)
- GULP1 (GULP PTB domain containing engulfment adaptor 1)
- MAPK8IP2 (mitogen-activated protein kinase 8 interacting protein 2)
- RBMX2 (RNA binding motif protein X-linked 2)
- CLASP2 (cytoplasmic linker associated protein 2)
- TNF (tumor necrosis factor)
- H2AC4 (H2A clustered histone 4)
- TPR (translocated promoter region, nuclear basket protein)
- RPS12 (ribosomal protein S12)
- ZBTB44 (zinc finger and BTB domain containing 44)
- MAFB (MAF bZIP transcription factor B)
- IFNG (interferon gamma)
- MILR1 (mast cell immunoglobulin like receptor 1)
- HIGD2A (HIG1 hypoxia inducible domain family member 2A)
- H2AC19 (H2A clustered histone 19)
- RPS15 (ribosomal protein S15)
- ATAD1 (ATPase family AAA domain containing 1)
- ITPRID2 (ITPR interacting domain containing 2)
- MAP4K4 (mitogen-activated protein kinase kinase kinase kinase 4)
- CCDC181 (coiled-coil domain containing 181)
- TTLL3 (tubulin tyrosine ligase like 3)
- ZBTB21 (zinc finger and BTB domain containing 21)
- CD8A (CD8 subunit alpha)
- CD4 (CD4 molecule)
- THUMPD1 (THUMP domain 1 NAT10 acetyltransferase adaptor)
- HP (haptoglobin)
- TAF1D (TATA-box binding protein associated factor, RNA polymerase I subunit D)
- FAM204A (family with sequence similarity 204 member A)
- SECISBP2 (SECIS binding protein 2)
- ARSJ (arylsulfatase family member J)
- FBXW7 (F-box and WD repeat domain containing 7)
- RPAP3 (RNA polymerase II associated protein 3)
- CD2AP (CD2 associated protein)
- IL10 (interleukin 10)
- SIRPA (signal regulatory protein alpha)
- HSPA4 (heat shock protein family A (Hsp70) member 4)
- SMYD3 (SET and MYND domain containing 3)
- LMLN (leishmanolysin like peptidase)
- OR51G1 (olfactory receptor family 51 subfamily G member 1)
- PAPLN (papilin, proteoglycan like sulfated glycoprotein)
- ACAD11 (acyl-CoA dehydrogenase family member 11)
- CTSL (cathepsin L)
- SH3KBP1 (SH3 domain containing kinase binding protein 1)
- TMC2 (transmembrane channel like 2)
- FSTL5 (follistatin like 5)
- HOOK1 (hook microtubule tethering protein 1)
- CSNK2A1 (casein kinase 2 alpha 1)
- PKIG (cAMP-dependent protein kinase inhibitor gamma)
- IL6 (interleukin 6)
- MYC (MYC proto-oncogene, bHLH transcription factor)
- IL2 (interleukin 2)
- IL1B (interleukin 1 beta)
- MORN1 (MORN repeat containing 1)
- CMTM7 (CKLF like MARVEL transmembrane domain containing 7)
- GIMAP7 (GTPase, IMAP family member 7)
- BOLA1 (bolA family member 1)
- JAML (junction adhesion molecule like)
- CP (ceruloplasmin)
- GIMAP4 (GTPase, IMAP family member 4)
- OSR1 (odd-skipped related transcription factor 1)
- SPCS3 (signal peptidase complex subunit 3)
- RPS28 (ribosomal protein S28)
- ASAP1 (ArfGAP with SH3 domain, ankyrin repeat and PH domain 1)
- ATXN2L (ataxin 2 like)
- PRKAR2B (protein kinase cAMP-dependent type II regulatory subunit beta)
- ORM1 (orosomucoid 1)
- MOK (MOK protein kinase)
- BRINP3 (BMP/retinoic acid inducible neural specific 3)
- HBQ1 (hemoglobin subunit theta 1)
- H2AC8 (H2A clustered histone 8)
- CLK4 (CDC like kinase 4)
- ORM2 (orosomucoid 2)
- KLK12 (kallikrein related peptidase 12)
- UXT (ubiquitously expressed prefoldin like chaperone)
- TAAR8 (trace amine associated receptor 8)
- FKBP1C (FKBP prolyl isomerase family member 1C)
- RBM6 (RNA binding motif protein 6)
- ENO3 (enolase 3)
- GPT (glutamic--pyruvic transaminase)
- SLCO6A1 (solute carrier organic anion transporter family member 6A1)
- IL1A (interleukin 1 alpha)
- SEC14L2 (SEC14 like lipid binding 2)
- ISG15 (ISG15 ubiquitin like modifier)
- PLEKHG4 (pleckstrin homology and RhoGEF domain containing G4)
- ANXA8L1 (annexin A8 like 1)
- GAPDH (glyceraldehyde-3-phosphate dehydrogenase)
- UPK3BL1 (uroplakin 3B like 1)
- PRNP (prion protein (Kanno blood group))
- IL4 (interleukin 4)
- SLC11A1 (solute carrier family 11 member 1)
- SLC44A5 (solute carrier family 44 member 5)
- NUFIP1 (nuclear FMR1 interacting protein 1)
